Organism: Homo sapiens
Source: Human Phenotype Ontology gene annotations

Genes with this phenotype in their diseases (2):
- TBC1D24 (TBC1 domain family member 24): Rolandic epilepsy-paroxysmal exercise-induced dystonia-writer's cramp syndrome (ORPHA:163727, frequent)
- MCCC1 (methylcrotonyl-CoA carboxylase subunit 1): 3-methylcrotonyl-CoA carboxylase 1 deficiency (OMIM:210200, 1/1)

Phenotype: EEG with parietal focal spike waves
EEG with focal sharp transient waves in the parietal region, i.e., focal sharp waves of a duration less than 80 msec followed by a slow wave.
Identifier: HP:0012012
Parent terms: is a EEG with focal spike waves; is a EEG with parietal epileptiform discharges
